# PD227579

Organism: Homo sapiens
Source: Probes & Drugs

Targets (7):
- AMPC: biochemical pActivity 5.4
- HPGD (15-hydroxyprostaglandin dehydrogenase): biochemical pActivity 4.5
- HSD17B10 (hydroxysteroid 17-beta dehydrogenase 10): biochemical pActivity 4.85
- NPC1 (NPC intracellular cholesterol transporter 1): biochemical pActivity 5.5
- RAB9A (RAB9A, member RAS oncogene family): biochemical pActivity 5.5
- RORC (RAR related orphan receptor C): biochemical pActivity 6.8
- SMN1 (survival of motor neuron 1, telomeric): biochemical pActivity 4.9
